Organism: Homo sapiens
Source: DGIdb

Targets (10):
- GUCY1A2 (guanylate cyclase 1 soluble subunit alpha 2): activator; ChEMBL
- CYB5R1 (cytochrome b5 reductase 1): PharmGKB
- GUCY1B1 (guanylate cyclase 1 soluble subunit beta 1): activator; ChEMBL
- GC (GC vitamin D binding protein): TTD
- CYB5R3 (cytochrome b5 reductase 3): PharmGKB
- NPR1 (natriuretic peptide receptor 1): TEND, TdgClinicalTrial
- GUCY1A1 (guanylate cyclase 1 soluble subunit alpha 1): activator; ChEMBL
- CYB5R4 (cytochrome b5 reductase 4): PharmGKB
- CYB5R2 (cytochrome b5 reductase 2): PharmGKB
- GUCY1B2 (guanylate cyclase 1 soluble subunit beta 2 (pseudogene)): activator; ChEMBL

Compound: ISOSORBIDE MONONITRATE
